microRNA set: GO0005922 connexon complex
Species: Rattus norvegicus
Database: miEAA, miRWalk GO mature

microRNAs (1):
- rno-miR-1-3p
